# Peptic ulcer

Organism: Homo sapiens
Source: Human Phenotype Ontology gene annotations

The term peptic ulcer refers to acid peptic injury of the digestive tract, resulting in mucosal break reaching the submucosa. Peptic ulcers are usually located in the stomach or proximal duodenum, but they can also be found in the esophagus or Meckel's diverticulum. Infection with Helicobacter pylori and the use of non steroidal antiinflammatory drugs (NSAIDs) or aspirin are the main risk factors of both gastric and duodenal peptic ulcers.

Genes with this phenotype in their diseases (31):
- AP2S1 (adaptor related protein complex 2 subunit sigma 1): familial hypocalciuric hypercalcemia 3 (OMIM:600740, occasional)
- ASXL1 (ASXL transcriptional regulator 1): Systemic mastocytosis with associated hematologic neoplasm (ORPHA:98849, occasional)
- BAZ1B (bromodomain adjacent to zinc finger domain 1B): Williams syndrome (ORPHA:904, occasional)
- BUD23 (BUD23 rRNA methyltransferase and ribosome maturation factor): Williams syndrome (ORPHA:904, occasional)
- CDC73 (cell division cycle 73): Parathyroid carcinoma (ORPHA:143, occasional); Hyperparathyroidism-jaw tumor syndrome (ORPHA:99880, occasional)
- CDKN1B (cyclin dependent kinase inhibitor 1B): Multiple endocrine neoplasia type 1 (ORPHA:652, frequent); Multiple endocrine neoplasia type 4 (ORPHA:276152, frequent)
- CDKN2B (cyclin dependent kinase inhibitor 2B): Multiple endocrine neoplasia type 1 (ORPHA:652, frequent)
- CISD2 (CDGSH iron sulfur domain 2): Wolfram syndrome 2 (OMIM:604928, 11/16)
- CLIP2 (CAP-Gly domain containing linker protein 2): Williams syndrome (ORPHA:904, occasional)
- DNAJC30 (DnaJ heat shock protein family (Hsp40) member C30): Williams syndrome (ORPHA:904, occasional)
- EIF4H (eukaryotic translation initiation factor 4H): Williams syndrome (ORPHA:904, occasional)
- ELN (elastin): Williams syndrome (ORPHA:904, occasional)
- FKBP6 (FKBP prolyl isomerase family member 6 (inactive)): Williams syndrome (ORPHA:904, occasional)
- GNA11 (G protein subunit alpha 11): familial hypocalciuric hypercalcemia 2 (OMIM:145981, occasional)
- GTF2I (general transcription factor IIi): Williams syndrome (ORPHA:904, occasional)
- GTF2IRD1 (GTF2I repeat domain containing 1): Williams syndrome (ORPHA:904, occasional)
- GTF2IRD2 (GTF2I repeat domain containing 2): Williams syndrome (ORPHA:904, occasional)
- HPGD (15-hydroxyprostaglandin dehydrogenase): Pachydermoperiostosis (ORPHA:2796, occasional)
- KIT (KIT proto-oncogene, receptor tyrosine kinase): Systemic mastocytosis with associated hematologic neoplasm (ORPHA:98849, occasional)
- LIMK1 (LIM domain kinase 1): Williams syndrome (ORPHA:904, occasional)
- MEN1 (menin 1): Multiple endocrine neoplasia type 1 (ORPHA:652, frequent); multiple endocrine neoplasia type 1 (OMIM:131100)
- METTL27 (methyltransferase like 27): Williams syndrome (ORPHA:904, occasional)
- NCF1 (neutrophil cytosolic factor 1): Williams syndrome (ORPHA:904, occasional)
- RFC2 (replication factor C subunit 2): Williams syndrome (ORPHA:904, occasional)
- SLCO2A1 (solute carrier organic anion transporter family member 2A1): Pachydermoperiostosis (ORPHA:2796, occasional)
- SRSF2 (serine and arginine rich splicing factor 2): Systemic mastocytosis with associated hematologic neoplasm (ORPHA:98849, occasional)
- STX1A (syntaxin 1A): Williams syndrome (ORPHA:904, occasional)
- TBL2 (transducin beta like 2): Williams syndrome (ORPHA:904, occasional)
- TET2 (tet methylcytosine dioxygenase 2): Systemic mastocytosis with associated hematologic neoplasm (ORPHA:98849, occasional)
- TMEM270 (transmembrane protein 270): Williams syndrome (ORPHA:904, occasional)
- VPS37D (VPS37D subunit of ESCRT-I): Williams syndrome (ORPHA:904, occasional)

Further genes annotated to more specific terms (5):
ARID1B PLA2G4A RAB32 STAT3 WFS1

Identifier: HP:0004398
Synonyms: Sore in the lining of gastrointestinal tract
Parent terms: is a Gastrointestinal ulcer
Child terms with annotated genes: Gastric ulcer (6)
